Organism: Mus musculus
Source: ChIP-Atlas target genes
Method: ChIP-seq peaks within 1 kb of the transcription start site, averaged over public experiments; at most 1,000 genes are listed

Genes ranked by mean peak score (1000):
Creb5, Mrpl16, Cic, Rpl26, Kctd5, Ppp1r11, Dusp16, Shcbp1, Jun, Rab30, Actr1b, Rad23a, Ppp2r5b, Trip6, Dhrs7b, Crebzf, Mideas, Txnl4b, Dhx38, Clcn3, Stk38l, Ube2h, Ubn2, Senp2, Dusp10,
1700056E22Rik, Rpp38, Zfp869, D8Ertd738e, Polr1has, Polr1h, Postn, Braf, Jund, Pdcl3, Rbm28, Kmt2e, Slc25a25, Tecpr2, Cinp, Amn1, Slc35a4, Apbb3, Timm22, Xkr6, Ing4, Zfp335, Zfp457, Mxd1, Bsdc1,
Daam1, Galk2, Cops2, Zfp874a, Zfp458, Ctnnd1, Clcn4, Fam53c, Ammecr1l, Ing3, Rpl9, Lias, Napa, Krt80, Coq7, Mdc1, Foxo3, Rnf44, Zfp493, Dctn2, Ensa, Tcaf1, Flrt3, Ppan, Styxl1,
Mdh2, Ubap1, Pdap1, Bud31, Ociad1, Klf9, Naf1, Arhgef2, Ccni, 2010109A12Rik, Nudt18, Tiprl, Esyt1, Rbms2, Ilrun, Hlcs, Dhx33, Ralgapb, Syn2, Mib2, Mrpl1, Abhd11, Eif3d, Taco1, Cycs,
Rfx1, Zfp959, Lrguk, Homer1, Hexim2, Cox18, Spag9, Atf3, Zwint, Clpb, Poll, Dpcd, Rhoj, Myl6, Art3, Zbtb10, Letm2, Ccdc15, Utp3, Zfp874b, Sphk2, Rps9, Rpl18, Smim7, Zbtb21,
Htra2, Prc1, Tut1, Dapk3, Zfp87, Zfp617, Tesk1, Il13ra2, Zfp595, Ralgapa1, A130010J15Rik, Iba57, Phlpp1, Cwc22, Galnt9, Prcd, Fbxw9, Zfp119a, Mrtfa, H4c1, H3c1, Klf6, Ap2m1, Ddx42, Ccdc47,
Psmb2, Ccdc174, Ppm1b, Usp2, Ndufa10, Ube2d2a, Aldoa, Spred2, Rcan1, Scyl2, Ufsp2, Cfap96, Parp2, Atp6v0a1, Calhm5, Mrpl38, Bbs5, Zfp619, Snx10, H4f16, Prkab1, Mrps23, Sox4, Josd2, Rab11b,
AW549877, Tm9sf4, Stk40, Nop58, Ubb, Tctn3, Entpd1, Sil1, Mrpl34, Isy1, Abhd8, Jak1, Tmub2, Nr4a3, Cwc25, Adnp2, Colgalt1, Slx4ip, Mkks, Cep120, Bcas2, Rbm39, Atf6, Ankrd13c, Ino80,
Stat3, Zfp273, Fdxr, Brd10, Pcnx3, Map3k11, Ier2, Rbks, Babam2, H4c8, Tinf2, Ccdc86, Tmem140, Ppp1r10, H4c3, Camp, Trmo, Polr2m, Gemin6, Slc38a7, Dtx4, Slc25a26, Rnase10, Ankrd23, Vps37b,
Tagln2, Ap2b1, Zfp119b, Trib1, Rccd1, Yif1b, Ppm1a, Slc10a6, Klhl20, Apool, St7, Elavl1, Bet1, Zfp593, Camk2d, Tmem242, Pcna, Ppp6c, Ttc1, Zfp384, Inpp5a, Cstf2t, Slpi, Rpl5, Rab3gap2,
Nuf2, Frg1, Ebf1, Rps29, Mrpl21, Ighmbp2, Snrpa, BC024978, Rrm1, Zfand2a, Man1b1, Lmbrd1, Itfg2, Ticam1, Yars1, S100pbp, Atg10, Spty2d1, Ist1, Atp5f1d, Fam174a, Trmt10a, Mttp, Krr1, Ube2b,
Nat10, Ints12, Gstcd, Cdc5l, Oasl1, Ywhah, Wdfy2, Aplf, Ambra1, Pogz, H4c14, Mdh1b, Gaa, Fastkd2, Crem, Tnfaip6, Trappc1, Cntrob, Spink10, Fbxo38, Snrpc, Cdkn2b, Psph, Cct6a, Srp54c,
Srp54b, Stk16, Glb1l, Galnt11, Ssbp1, Pparg, Snrpg, Snrnp27, Prpf6, Ints1, Trit1, Pot1a, Ccz1, Rhob, Csnk1g2, Taf11, Fosb, Rangap1, Ppig, Srp54a, Pan2, Knl1, Prkce, Sh3gl1, Ltn1,
Ddx20, Nkrf, Fmc1, Ess2, Plk3, Arhgap11a, Ubxn4, Ctc1, Wsb1, Vnn3, Fam149b, Ecd, Acoxl, Ubald1, Zfp747, Tyw1, Sbds, Dusp1, Arl6ip5, Dgat1, Bms1, Ints10, Ehd4, Tomm40, Zfp438,
Spry1, Mrpl44, Dtymk, Dennd2b, Iws1, Sipa1l1, Pradc1, Mrpl30, Mitd1, Cct7, Tmem198, Tbl3, Dld, Chpf, Rpl27, Afg1l, Zcwpw1, Oxa1l, Mepce, Aaas, Nf1, Cdip1, Slc35e3, Vgll4, Lonp1,
Catsperd, Oplah, Ncbp3, Rpl13, Rbm25, Cdadc1, Xpc, Lsm3, Gabarapl1, Tube1, Fam229b, Nop16, Higd2a, Zfpl1, Ppp2r1a, Cdca5, Zfp426, Polr1b, Tmcc3, Atg7, Med23, Cse1l, Polr1f, Rps7, Rpl38,
Zscan20, Rbm34, Osgepl1, Ap4e1, Rtel1, Nme1, Lox, Bdp1, Vps51, Ufsp1, Sec22b, Pyroxd1, Nup42, H2ac25, Commd4, Mvk, Mmab, Hacl2, Nufip1, Kif11, Gpalpp1, Ctdp1, Pacrgl, Cwf19l1, Rchy1,
Orm1, Apc2, Slc3a2, Stx18, Prmt9, Zkscan1, Rad1, Brix1, Psmg3, Mmut, Kyat1, Cenpq, Slc37a4, Pop4, Ino80b, Nsa2, Gfm2, Ccp110, 9530068E07Rik, Cenpu, Cct2, Zfp868, Pex11g, Wdr5b, Tnfaip1,
Ift20, Dnttip2, Ndufaf1, H4c18, Gosr1, Elp5, Ctdnep1, Rassf1, Rheb, Fyco1, Ift172, Med4, Ell2, Ylpm1, Antkmt, Mterf1a, Zbtb11, Tbp, Uvssa, Kif15, 1110059G10Rik, Hdac5, Nup133, Mrgprf, Ube2f,
Gtf2f1, Ccnt1, Mri1, Wdr36, Cltc, Mlf2, Kifc1, Yipf2, Timm29, Pakap, Kifc5b, Tatdn2, Nfkbil1, Atp6v1g2, Rsrp1, Fam76b, Cep57, Matcap2, Arl14ep, Opa3, Nup54, Nars2, Ankrd40, Chmp7, Znrd2,
Cdc42, Bloc1s6, Tmbim4, Chek1, Zgrf1, Larp7, Gm14326, Casc3, Rpl29, Micall1, Tmem43, Chchd4, Syf2, Setd3, Qtrt2, Ccnk, Ccdc191, Casp8ap2, Neil1, Hcar2, Asmt, Fdxacb1, Cfap68, Usp22, Ubqln1,
Ifi204, Polg, Gm10509, Ctdsp1, Ube4a, Cfl2, Rfx3, Zfp963, Smim41, Ppp1r15a, Plekha4, Banp, Zfp91, Prg4, Lpxn, Aox1, Anapc5, Mdm2, Aqr, Scrn3, Cirsr, Cdk11b, Cbx8, Fcf1, Arel1,
Vps28, Sorbs1, Iqcn, Wdr75, Zfp687, Nlrx1, Dctn3, Zfp36l1, Pgap2, Nup98, Mocs3, Malsu1, Dpm1, Aars2, Gtf2f2, Becn1, Arih1, Smg8, Ostc, Wnt1, Rnf5, Mettl26, Snu13, Ormdl3, Rnd2,
Ift38, 1700037C18Rik, Nfxl1, Elmod2, Pmvk, Ndufv1, Zfp473, Vrk3, Tra2a, Pef1, Drg2, Exosc4, Acox3, Gpn3, Fam216a, Zfp953, BC031181, Ptcd1, Polr2h, Hnrnph2, Gla, Cpsf4, Clcn2, Vps50, Tcim,
Atp6v0e, Rsl1d1, Abcf3, Med6, Psmd3, Timm10, Lancl2, Fem1b, Ankrd42, Arid4a, Ap3s2, Acad9, Zyx, Rnf150, Map1lc3a, Garin5a, Emc10, Tmem127, Ciao1, Lrif1, Cops4, Chmp2a, Tanc2, Apmap, Acsf3,
Trp53rkb, Rras, Tspyl1, Rptor, Gprasp1, Armcx5, Stxbp3, Slc44a3, Slc33a1, Serinc3, Pnrc1, Cnot12, Haus5, Tcf25, Sidt2, Psmf1, Mrps18c, Helq, Kat7, Sec23ip, Rab6a, Hnrnpa2b1, Cbx3, Zbtb40, Htt,
Herc6, Ahcyl1, Hivep1, Zfp11, Abraxas1, Thoc1, Oxnad1, Dph3, Med20, Kxd1, Gm20517, Bysl, Smn1, Gtf2h4, Dlec1, Cstf3, Wdr27, Snapc5, Nol8, Mnat1, Cenpp, 1600012H06Rik, Pnkp, Nek6, Myl12a,
Angptl1, Vps72, Cstpp1, Zfp113, Ogdh, Clic4, Abt1, Rbm42, Mrpl36, Ilf3, Znhit1, Plod3, Orc5, Ndufs7, Zfp738, Sf3b2, Rpusd2, Mrpl19, Kcnu1, Ccar2, Esyt2, Usp36, Tex14, Xrn2, Mre11a,
Hif1an, Erlin2, Atxn2l, Ankrd49, Zfp973, Wars2, Snd1, Lrrn4cl, Zc3h10, Agbl5, Abi1, Smim10l1, Rrp15, Ddx56, Cnot10, Aptx, Snrpb2, Map3k4, Dnajb4, Heca, H4c9, H4c4, Osbpl9, Tubgcp6, Mars1,
Fosl2, Btg2, Dcaf11, Inpp4a, Trp53rka, Gtpbp4, Zfp968, Zfp967, Zfp966, Vps18, Lsm5, Gramd1b, Timm13, Psmb6, Ppp6r3, Fcgrt, Elovl5, Def8, Vps29, Tmem101, Rad9b, Palb2, Dctn5, Cmss1, Cc2d1a,
Atg2a, Brme1, Wdr62, Nr6a1, Pus10, Ndufaf5, Hp, Esf1, Pja2, Shoc2, Ltbp1, Bbip1, Zkscan5, Nudt13, Hspa5, Hars2, Hars1, Clp1, Spns1, Yju2b, Tead1, Rnf187, Gm14410, Atp9b, Topors,
Tmem33, Tzmp1, Mkrn3, Entpd6, Mcm5, Gsta13, Dhrs9, Col1a2, Ywhaz, Polr3e, Polq, Prrc2c, Ogt, Nop14, Grk4, Chordc1, Acp2, Trmt5, Stt3a, Slc38a6, Smim30, Tmem41b, Plekhh3, Irf2bpl, Ext1,
Dnajc27, Tenm4, Sspn, Csde1, Prrc2a, Phykpl, Nup35, Vps37c, Ppm1k, Anapc10, Abce1, Yju2, Parl, Hal, Trmt2a, Sft2d1, Ranbp1, Flywch1, Rbm15, Tmem115, Tbc1d15, H4c17, Trub2, Tlcd3b, Prkrip1,
Pafah2, Klhl9, Tspan31, Cxxc1, Tpr, Tma16, Odr4, Magoh, Sdad1, Osbp, Pmp22, Haus6, Ciao3, Calhm6, Zscan22, Vmac, Sass6, Ndufa11, Laptm4a, Atxn7l1, Flot1, Zbtb37, Atp5mc3, Vkorc1, Tyw2,
Polr3b, Napepld, Ints9, Hsph1, Hmbox1, Apba3, Loxl3, Dok1, Calm2, Mrm3, Gm6710, Gm14391, Glod4, Rpl6, Or1o4, Ndrg1, Bcl2l13, Rcc1l, Rabac1, M6pr, Birc2, Txndc9, Whr1, Eif5b, Dxo,
Stx16, Mtmr6, Ints4, Creb3l2, Angptl8, Ucp2, Cct8, Zfp142, Vps4b, Bcs1l, Ndufa9, Gm4724, Gm2026, Gm2007, Gm14434, Gm14430, Gm14308, Gatb, BC048403, Phf8, Lsg1, Zfp764l1, Dohh, Ss18l2, Efr3a,
Dmap1, Slc7a11, Prmt5, Ppfia3, Dhx8, Cald1, Ubox5, Nvl, Fastkd5, Dnajc24, Dcp1a, Als2, Ric8b, Cpsf6, Tbc1d23, Ssr2, Prrg2, Nosip, Med21, Atp5mc2, Srebf2, Smug1, S100a3, Rbis, Pyroxd2,
Ndufb5, Mrpl47, Dop1b, Bod1l, BC049762, Ascc3, Tia1, Stoml2, Mturn, Ddx18, Chchd2, Mzt2, Cnot1, Hsd11b1, Uqcc3, Tmem183a, Hscb, Chek2, Cd2bp2, Ccnl1, Strn3, Pex12, Ilf2, Ggnbp1, Bak1,
Tmtc3, Tchhl1, Sdhaf3, Dffa, Cep290, Zfp182, Rpl37, Ubald2, Rint1, Olr1, Dnajb2, Tonsl, Plcd3, Ifrd1, Cdc42ep4, Acbd4, Washc2, S1pr2, Hemk1, Eif2s2, Clk1, Rpl37a, Mfap1b, H4c6, Gbp6,
Cog3, Timm9, Hook2, 2700049A03Rik, Uckl1, Tomm5, Stk17b, Spsb2, Slc25a24, Prcc, Plin3, Megf8, Gorasp2, Ndufa5, Mettl14, Lrrc51, Erdr1x, Cyb5r4, Asb15, Tmed5, Fra10ac1, Eif4ebp1, Ccdc18, Sap30, Ptrhd1

Factor: Atf2 (activating transcription factor 2)
